# LYPD1

Organism: Homo sapiens
Source: miEAA, NPInter mature

microRNAs (7):
- hsa-miR-17-3p
- hsa-miR-3184-5p
- hsa-miR-371a-3p
- hsa-miR-423-3p
- hsa-miR-424-3p
- hsa-miR-521
- hsa-miR-668-3p
